# behavioral response to cocaine

Organism: Rattus norvegicus
Source: Gene Ontology annotations
Aspect: biological process
Evidence codes: IDA direct assay; IEA electronic annotation; IEP expression pattern; IMP mutant phenotype; ISO sequence orthology

Any process that results in a change in the behavior of an organism as a result of a cocaine stimulus.

Genes annotated directly (17):
- Bdnf (brain-derived neurotrophic factor): involved in, IMP PMID:23583595
- Cartpt (CART prepropeptide): involved in, IDA PMID:24630272
- Crebbp (CREB binding lysine acetyltransferase): involved in, IMP PMID:24555056
- Crhr1 (corticotropin releasing hormone receptor 1): involved in, IMP PMID:21813699
- Drd1 (dopamine receptor D1): acts upstream of or within, ISO | involved in, IMP PMID:16377433
- Drd3 (dopamine receptor D3): involved in, IMP PMID:16026479; IEA; ISO
- Fadd (Fas associated via death domain): involved in, IEP PMID:18580876
- Fosb (FosB proto-oncogene, AP-1 transcription factor subunit): involved in, IEP PMID:20633205; IEP PMID:25522720
- Htr2a (5-hydroxytryptamine receptor 2A): involved in, IDA PMID:23390419
- Mapre3 (microtubule-associated protein, RP/EB family, member 3): involved in, IEP PMID:31092585
- Nos1 (nitric oxide synthase 1): involved in, IMP PMID:23579428
- Oprk1 (opioid receptor, kappa 1): involved in, IMP PMID:24919534
- Oprl1 (opioid related nociceptin receptor 1): involved in, IMP PMID:27562376
- Slc6a4 (solute carrier family 6 member 4): involved in, IMP PMID:18581099
- Snca (synuclein alpha): involved in, IMP PMID:18001274
- Src (SRC proto-oncogene, non-receptor tyrosine kinase): involved in, IEP PMID:31092585
- Srcin1 (SRC kinase signaling inhibitor 1): involved in, IEP PMID:31092585

Genes annotated directly: acts upstream of or within, ISO (10):
- Sdk1 (sidekick cell adhesion molecule 1)
- Ppp1r1b (protein phosphatase 1, regulatory (inhibitor) subunit 1B)
- Adra1b (adrenoceptor alpha 1B)
- Cdk5 (cyclin-dependent kinase 5)
- Drd2 (dopamine receptor D2)
- Parp1 (poly (ADP-ribose) polymerase 1)
- Ehmt2 (euchromatic histone lysine methyltransferase 2)
- Drd4 (dopamine receptor D4)
- Homer2 (homer scaffold protein 2)
- Homer1 (homer scaffold protein 1)

Identifier: GO:0048148
Synonyms: behavioural response to cocaine
Parent terms: is a adult behavior; part of response to cocaine
